Organism: Mus musculus
Source: miEAA, miRWalk GO mature

microRNAs (8):
mmu-miR-541-5p, mmu-miR-297a-5p, mmu-miR-181b-5p, mmu-miR-301b-3p, mmu-miR-122-5p, mmu-miR-16-5p, mmu-miR-26a-5p, mmu-miR-223-3p

microRNA set: GO0031953 negative regulation of protein autophosphorylation
